# GTF2H2

Organism: Homo sapiens
Source: miEAA, miRTarBase mature

microRNAs (20):
hsa-miR-30a-5p, hsa-miR-324-3p, hsa-miR-8052, hsa-miR-1976, hsa-miR-6747-3p, hsa-miR-4279, hsa-miR-365a-5p, hsa-miR-4645-5p, hsa-miR-6814-5p, hsa-miR-562, hsa-miR-5697, hsa-miR-6778-3p, hsa-miR-4673, hsa-miR-150-5p, hsa-miR-508-5p, hsa-miR-6727-3p, hsa-miR-4722-3p, hsa-miR-122-5p, hsa-miR-3199, hsa-miR-365b-5p
